Organism: Mus musculus
Source: TFLink, small- and large-scale evidence

Targets (859):
Atxn2, Zhx3, Hps3, Oxa1l, Slc6a6, Meaf6, Adamts1, Zfp882, Nr4a3, Hook2, Ptch1, Alg9, Gpd1l, Insig1, Mrpl53, Timmdc1, Ltbp1, Zbtb6, Hdx, Hic2, Plxna3, Tmem131, Ncor2, Klhdc4, Glra1,
Washc2, Sugp1, Kansl3, Paics, Unk, Nol9, Dalrd3, Msl2, Ncbp2, Mpp1, Pink1, Wdr35, Larp7, Ndufs7, Doc2a, Leprotl1, Fancm, Map3k5, Rgl2, Ints5, N4bp2l2, Ube2g2, Ppil4, Tti2, Dcun1d3,
Slc9a1, Rras2, H4c1, Scpep1, Nemf, Cmtr2, Foxo6, Jmjd8, Gse1, Ndufa9, Dpp3, Sgms2, Gramd1b, Cox15, Ddx51, Polr2j, Bicdl1, Ppm1a, Cnp, Camk2n1, Fubp3, Dctn5, Tulp4, Tmem121b, Clcn4,
Mettl2, Trip6, Lap3, Alad, Has2, Trpm8, Fancc, Zfp2, Dnai1, Ca7, Nr1h3, Ptpn13, Prdx1, Lmnb2, Snx1, Ccdc9, Emid1, Septin2, Cdipt, Cnst, Cdiptos, Entpd6, H1f4, Acot13, Arl3,
AI854703, Ccdc134, Cep104, Tbc1d14, Lrrc8a, Gemin7, Uggt2, Wipf2, Tnfrsf9, Rasgef1b, Pih1d2, Gtf2h3, Pnrc2, Gm20422, Dennd2c, Spata24, Calm1, Dynll1, Rbm34, Tafa5, Acp6, Washc1, Atf7, Spmip7, Wbp11,
Fam117b, Smchd1, Sat2, Mrm3, Myo9a, Lztfl1, Nt5c3b, Tle4, Necab2, Tedc1, Unc13a, Gm29394, Sde2, Ppfibp1, Rgcc, Srsf7, Acot7, Ccnl1, Fam53c, Cfap97, Pik3r2, Rufy1, Oacyl, Snrpd1, Gli1,
Dtwd1, Mfsd11, Myl12a, Nfu1, Palb2, Atp5if1, Ppm1e, Tbl1x, Zcchc4, Sdcbp, Slc25a16, Exoc8, Hnrnpa0, Mon2, Plpbp, Supv3l1, Wdr25, Rasal1, Atad2b, Mcl1, Psmd3, Tenm4, E2f3, Ankrd13a, Slc16a9,
Atg14, Ensa, Grpel2, Nags, Ganab, Arpc5, Gdf7, Rpa3, Eif3g, Fgf8, Trmt1, Ptprr, Zfand2a, Zfp292, Mtpap, Litaf, Timm9, Mtmr14, Actr3b, Fyttd1, Mkx, Nabp1, Cdc25a, Pitrm1, Zbtb8os,
Jag1, Snrnp27, Ginm1, Thrap3, Usp35, Gm20715, Cmc2, Dmac1, Gli2, Odad4, Faf1, Pde4c, Tmem64, Mcm7, Ndrg1, Mrpl49, Psmg1, Eif4e2, Galc, Hdlbp, Gm10719, Acp2, H3c2, Rabgap1, P2rx3,
Ist1, Nlgn3, Manba, Zfp105, Ccdc63, Katnbl1, Ptk2, Tspan15, Tceanc, Zfp169, Pgm2l1, Ciao2b, Ints14, Zfyve21, Cbx5, Osbpl9, Lss, Ppat, Gm28047, Ap4m1, Gsdme, Nr1d2, Mcm3ap, Elac2, Tmem101,
Mgat5b, Fbxw7, Hlf, Dnajc19, Sik3, Cdk5rap1, Eif4enif1, Cfap251, Cnr1, Rad54l2, Ttc39d, Dio3, Tsnax, Tufm, Ipo13, Dtd1, Slc61a1, Rps15a, Palld, Trps1, Retreg2, Cuedc1, Zbtb26, Bcl2l11, Umad1,
Tmem184b, Abr, Mrps33, Baz2b, Mau2, Mgat2, Abtb1, Zfp866, Gsx1, Efcab7, Cdc73, Atp10d, Hspa8, Bud13, Patz1, Cog2, Blcap, Rps6kb2, Sfxn2, Ube2b, Lrrc1, Slc25a53, Dennd4b, Hsp90ab1, Ppm1l,
Eif2b1, Nrf1, Ssrp1, Tamm41, Epo, Scarb1, Usp21, Gprin1, Gnb2, Teddm2, Tsg101, Hint3, Herpud1, Eps15, Syn2, Tbc1d24, Gnai2, Barhl1, Csnk1d, Ints1, Rps15, Fzd7, Podxl, Grb10, Tas1r1,
Med4, Hsd17b12, Sema6a, Ttc28, Eif3e, Ess2, Trpc7, Med31, Zfp11, Uck1, Srebf1, Gm10720, Zhx1, Fam216a, Dynlt1, Dnal4, Dock7, Rab3gap2, Ogt, Junb, Lyrm1, Cln5, Dynlt2b, Peg3, Ikbkg,
Zfp787, Prkag1, Shprh, Srrm3, Cdh22, Atxn7l2, Fam222b, Kctd3, Dnajb11, Glul, Ppp1r9b, Zfp109, Cfap100, Gadd45g, Taf6, Vps13d, Nnat, Psmb3, Slit3, Sod1, Ube2j2, Zfp398, Ptpn2, Irak1bp1, Rbm25,
Xrcc3, Neurog1, Chd2, Drosha, Cyp39a1, Pelp1, Park7, Frg2f1, Slc25a27, Mtcl1, Cnppd1, Sprtn, Usp2, Prmt5, Snx12, Dohh, Gatad2a, Poldip3, Uspl1, Mrps18b, Atl2, Rtf1, Tank, Cstf2, Fut10,
Zfp148, Usp16, Xkr6, Shh, Arid5a, Ostc, Ccdc57, Mbtps2, Cenpu, Nme6, Dusp11, Spdl1, Glod4, Tpr, Whr1, Top1mt, Gm10722, Pah, Gabbr1, Map4, Ttll11, Pik3r3, Phospho1, Vps25, Rab5b,
Slc25a4, Nup133, Ulk3, Senp8, Cnpy4, Lsm7, Wdr36, Amdhd1, Foxa2, Tfrc, Zfp641, Uhrf2, Taf11, Pds5b, Limk2, Sacm1l, Myef2, Zfp827, Rab3il1, Zc3h10, Nectin2, Polr3a, Calm3, Taf1c, Cnot4,
Drc8, Nit1, Tcea1, Calm2, Wwc2, Dda1, Clcn2, Hmgn1, Psph, Nefl, Ube4a, Itgb3bp, Smim13, Hadha, Uba5, Ckap2, Lca5l, Spg11, Psen1, Dnajb9, Ermp1, Hjurp, Aup1, Tbc1d1, Nkx6-1,
Ogg1, Aarsd1, Txndc17, Cox19, Scn2a, Grk5, Cenatac, Ulk2, Tpd52l1, Atg5, Mxi1, Dhcr24, Tomm20, Atg4c, Ptch2, Naf1, Rbbp4, Errfi1, Dxo, Ssr2, Rbm17, Fam3a, Brpf3, Ift46, Specc1,
Prr14l, Grik2, Noc4l, Dnm2, Sema6d, Tbccd1, Commd8, Rpl31, Nsfl1c, Bag6, Itpr1, Eif5, Psmd10, Rbck1, Necap2, Manf, Ephb3, Tomm40l, Gm11168, Tdp2, Cox8a, Ciao1, Kdm1a, Gm43552, Dux,
Cdk4, Knl1, Dicer1, Vgf, Mettl1, Dpysl2, Cutc, Taf4, Xtbd1, Dyrk3, Pfdn2, Ercc6l2, Aar2, Stxbp5, Morf4l1, Gm10717, Polr1h, Brd2, Golga4, Rps20, Dazap2, Nop58, Nkapd1, Crebzf, Tmem63b,
Rab36, Mt1, Usp49, Nae1, Men1, Coa6, Harbi1, Dido1, Tmbim4, Ctdspl2, Naxd, Crbn, Ddx55, Zbtb14, Ctnnb1, Naa16, Ndufc2, Fam8a1, Tmem127, Rflna, Marchf7, Foxj3, Irs2, Sf3b4, Abhd18,
Tomm70a, Mpz, Fau, Klhl10, Ncbp2as2, 1700064H15Rik, Gm5447, Rcbtb1, Ppp1r10, Srcin1, Ostm1, Bclaf3, Zfp707, Acad11, Ppp1r37, Ergic1, Odf2, Rbpj, Marchf8, Rhd, Mettl25, Med25, Igf1, Telo2, Endov,
Hoxa2, Auts2, Taf13, Jam2, Rnf220, Srsf2, Lin7c, Slc35b3, Ric3, Ankle2, Prdm8, Rab34, Ctbp1, Arhgap44, Ilf2, Kctd9, Mageb3, Tpgs1, Gpn3, Hpca, Champ1, Ubb, Atp5mj, Kansl1, Lrpap1,
Tmx4, Pld2, Tmem119, Mapkbp1, Smad4, U2surp, Tmem74, Rubcn, Nhlrc1, Cacng2, Fabp7, Serac1, Gins2, Tmod3, Fam227b, Cibar2, Scrt1, Eci1, Commd2, Armc8, Shank2, Tfb2m, Rad23b, Rpl36a, Ntn3,
Gstm1, Mtg2, Gm11175, Gtf2h5, Yy2, Cacnb4, Dph1, Gid8, Nr1h2, Ncln, Cxxc4, Atg4a, Ddx19b, Ephb2, Amdhd2, Hoxa7, Ndrg3, Mindy1, Minar2, Abcb7, Iqsec1, Stau2, Anks3, Pdia5, Eef1akmt3,
Prdm13, Dtwd2, Pxylp1, Khk, H2ac18, Lrp6, Aprt, Znrf1, Mrpl30, Rbm15b, Spsb1, Brca2, Rgl1, Actr10, Acsl1, Hadhb, Ptdss2, Esco1, Mitd1, Sf3b3, Mfsd8, Cenpn, Pnma8a, Exoc2, Senp1,
Dhodh, Tex14, Hes6, Por, Cog4, Suds3, Ocel1, Tmem132e, Zgrf1, Samd13, Btg1, Sct, Edf1, Gnb1l, Rexo4, Myf5, Zfyve16, Tmem168, Sucla2, Maml3, Ttll4, Cyb5r1, Csnk2a2, Trmo, Uvssa,
Hnrnpr, Ciz1, Zbtb48, Plxnb1, Gm10715, Suz12, Lrp12, Ass1, D5Ertd579e, Gcat, 4933427D14Rik, Mapk7, Memo1, Nell2, Nt5dc3, Hes1, Zbtb34, Cgn, Slc36a1, Map2k7, Usp29, Eef1akmt2, Mrpl9, Ciao3, Srcap,
Kiz, Fgd3, Asnsd1, Lonrf1, Marchf2, Spring1, Atp6v0e, Mettl21a, Faf2, Thumpd3, Frat2, Eif4a3, Ice2, Slbp, Cilk1, Dcaf8, Thg1l, Nubp1, Arid1a, Tmem70, Rai1, Lrfn4, Large1, Ndufs8, Dcakd,
Napa, Hdgf, Ubiad1, Ctnna3, Rnft2, Mat2a, Ubn2, Trnau1ap, Eef2, Smim14, Dstyk, Magohb, Wars1, Pafah2, Lsm2, Rps14, Srxn1, Eed, Slc30a5, Eeig1, C2cd5, A830005F24Rik, Sppl2b, Rnps1, Arnt,
Snrpc, Vps18, Zswim6, Ttc3, Batf2, Ccdc59, Rabggtb, Raf1, Bhlhb9, Stpg1, Fbxo25, Exo5, Ccdc30, Ngrn, Oma1, Ing1, Ccnd3, Odr4, Sigmar1, Pcm1, Nacc1, Selenot, Spred1, Mapkap1, Kcnb1,
Cdca2, Bfsp1, Iqce, Nnt, Pofut4, Pde7a, Irak3, Galr3, Spns1, Ccdc38, H2az1, Htra2, Lrrc59, Fbxo33, Cep120, Mrps15, Adam17, Copz1, Atg13, Pigp, Cebpa, Hexd, Nfxl1, Gpr156, Dph6,
Qtrt1, Got2, Ufl1, Zscan22, Polr1has, Dleu7, Ddah2, Pisd, Mrpl14

Transcription factor: Gli3 (GLI-Kruppel family member GLI3)
